Organism: Homo sapiens
Source: GenCC gene-disease validity submissions

Genes (1):
- FLNB (filamin B): strong (autosomal dominant, Labcorp Genetics (formerly Invitae)) PMID:14991055 PMID:15994868

Disease: Boomerang dysplasia
Identifier: MONDO:0007208
